H3K4me3 G1E mm9
Mus musculus, Enrichr library ENCODE Histone Modifications 2015

Set type: genes marked by a histone modification in a cell type, from ChIP-seq
Resource: http://genome.ucsc.edu/ENCODE/downloads.html

Genes (2530):
1110002L01Rik, 1700001K19Rik, 1700003E16Rik, 1700008J07Rik, 1700018L02Rik, 1700025G04Rik, 1700028E10Rik, 1700028I16Rik, 1700030J22Rik, 1700065D16Rik, 1700113A16Rik, 1700123M08Rik, 1810030O07Rik, 1810034E14Rik, 2210408I21Rik, 2310022A10Rik, 2310068J16Rik, 2610035F20Rik, 2610507I01Rik, 2700099C18Rik, 2810001G20Rik, 2810002D19Rik, 2810408I11Rik, 2810454H06Rik, 3110001I22RIK,
3110021A11Rik, 3110040N11Rik, 3110056K07Rik, 3110070M22Rik, 4732416N19Rik, 4930429F24Rik, 4930433N12Rik, 4930481A15Rik, 4930483J18Rik, 4930522O17Rik, 4930528D03Rik, 4930544D05Rik, 4930549G23Rik, 4930555B11Rik, 4930563E22Rik, 4930577N17Rik, 4930578N18Rik, 4930581F22Rik, 4931414P19Rik, 4932412D23Rik, 4933405D12Rik, 4933406C10Rik, 4933436E23Rik, 5031434O11Rik, 5730405O15Rik,
5730455P16Rik, 6030458C11Rik, 6030468B19Rik, 6230400D17Rik, 6430548M08Rik, 6430571L13Rik, 8430429K09Rik, 9130008F23Rik, 9130401M01Rik, 9330020H09Rik, 9330151L19Rik, 9330159M07Rik, 9430038I01Rik, 9430083A17Rik, 9530082P21Rik, 9930012K11Rik, A230056J06Rik, A230072C01Rik, A330035P11Rik, A330069E16Rik, A430005L14Rik, A930001C03Rik, A930005H10Rik, A930016O22Rik, A930018P22Rik,
AA388235, AA414768, AA987161, Aamp, Aasdh, Aasdhppt, Abca5, Abca7, Abcc10, Abcd4, Abcf2, Abhd12, Abhd13, Abhd17b, Abhd18, Abhd3, Abtb1, Acaa2, Acad9, Acads, Acat1, Accs, Acer2, Acin1, Acot8,
Acox3, Acp1, Acp2, Acp5, Acsf2, Acsf3, Actc1, Actg1, Actr10, Acvr2b, Acyp2, Ada, Adam12, Adam15, Adam17, Adamtsl5, Adap1, Adgrv1, Adh5, Adk, Adora2b, Adprm, AF357399, Aftph, Agk,
Agl, Ago1, Ago3, Agpat4, Agrn, Ahcyl2, Ahi1, AI118078, AI467606, AI597468, AI597479, AI837181, Aifm1, Aifm2, Aifm3, Aimp1, Airim, AK129341, Ak7, Akr1b1, Akr1e1, Akr7a5, Aldh1l2, Aldh3a2, Alg2,
Alg9, Alkbh3, Alkbh6, Alpk1, Als2, Amacr, Amph, Anapc2, Anapc4, Ankle1, Ankmy1, Ankra2, Ankrd13b, Ankrd13c, Ankrd26, Ankrd28, Ankrd35, Ankrd40, Ankrd46, Ankrd6, Anks3, Ano1, Ano10, Antkmt, Anxa3,
Aox1, Ap1ar, Ap1s2, Ap2a2, Ap3b1, Ap3m1, Ap3s2, Ap5m1, Ap5s1, Apaf1, Apba1, Apbb3, Apex2, Aph1b, Apmap, Apobec1, Apoo, Apoo-ps, Appl1, Appl2, Aptx, Aqp8, Arfgap1, Arfgef1, Arfgef2,
Arfip1, Por, Arg2, Arhgap1, Arhgap10, Arhgap33, Arid4a, Arid4b, Arl1, Arl5b, Armc10, Armcx4, Armcx5, Armh1, Armh3, Arsk, Arxes1, Arxes2, Asah1, Asap3, Asb3, Asb7, Ascc1, Ascl5, Asic4,
Asl, Asphd2, Asxl2, Atf1, Atf2, Atf3, Atf6, Atg10, Atg13, Atg14, Atg16l2, Atg3, Atg4b, Atg5, Atg9a, Atl1, Atm, Atn1, Atp11c, Atp1b1, Atp2a3, Atp5f1e, Atp5mc3, Atp6v0d1, Atp8b1,
Atp8b5, Atpaf2, Atrnl1, Rad54l, Atxn7l3, AU022252, AU041133, AV051173, AW549877, AW554918, B230119M05Rik, B230319C09Rik, B330016D10Rik, B4galt5, B4galt7, B9d1, Babam1, Babam2, Baiap2l1, BB557941, Bbip1, Bbln, Bbs10, Bbs5, BC005624,
BC020402, BC023829, BC026590, BC028528, BC049635, BC052040, BC055324, BC090627, Bcam, Bcat2, Bccip, Bcs1l, Bicd2, Bicdl1, Bik, Bin2, Blcap, Bloc1s3, Bloc1s6, Bltp1, Blvra, Blzf1, Bms1, Bod1l, Bola1,
Bola2, Bop1, Bora, Borcs8, Bpgm, Bpnt1, Brat1, Brd10, Brd4, Brd9, Brpf1, Brpf3, Brwd3, Bsdc1, Btbd10, Btbd19, Btbd7, Btbd8, Btd, Bub1, Bud23, C1galt1c1, C1ql4, C2cd3, C8g,
Ca13, Ca5b, Cabyr, Cacnb1, Cadm4, Calhm2, Camk2b, Camk2g, Camk2n2, Camkk2, Caml, Cant1, Capn5, Capn7, Capstert, Card19, Carm1, Carmil3, Castor1, Cbln1, Cbln1os, Cbr2, Cbr3, Cbx7, Cc2d1a,
Ccar1, Ccdc112, Ccdc138, Ccdc15, Ccdc171, Ccdc174, Ccdc28a, Ccdc34, Ccdc39, Ccdc43, Ccdc57, Ccdc6, Ccdc61, Ccdc62, Ccdc66, Ccdc77, Ccdc97, Ccno, Ccny, Ccpg1, Ccs, Ccser2, Cct3, Ccz1, Cd248,
Cd2ap, Cd46, Cd72, Cd99l2, Cdc25c, Cdc37l1, Cdc40, Cdc42bpb, Cdc50a, Cdca7l, Cdca8, Cdh24, Cdip1, Cdk10, Cdk16, Cdk19, Cdk5r1, Cdk5rap1, Cdk5rap3, Cdk8, Cdkl1, Cdkl2, Cdkl5, Cdkn2aip, Cdkn2d,
Cdpf1, Cebpa, Cebpd, Cebpzos, Cecr2, Celf6, Cenpk, Cenpn, Cenpq, Cep120, Cep164, Cep192, Cep20, Cep350, Cep41, Cep55, Cep57, Cep68, Cep72, Cep78, Cept1, Cerox1, Cers4, Cert1, Cetn3,
Cfap119, Cfap206, Cfap300, Cfap410, Cfap418, Cfap68, Cfap91, Cfdp1, Chac2, Chchd1, Chchd2l2, Chchd3, Chd6, Chek2, Cherp, Chkb, Chn1, Chn2, Chrac1, Chrm4, Chtf8, Chuk, Cinp, Cip2a, Cirsr,
Ciz1, Clasp1, Clasp2, Clca2, CLCA4, Cln3, Clock, Clptm1, Clptm1l, Clstn2, Cltb, Cmpk1, Cmtm8, Cmtr2, Cnih2, Cnot2, Cnot4, Cnot6, Cnot6l, Cnst, Coa7, Cog5, Cog7, Cog8, Commd10,
Commd2, Commd9, Coprs, Cops3, Cops7a, Cops7b, Coq10b, Coq6, Coq7, Cox10, Cox14, Cox7a1, Cpeb4, Cplane1, Cplane2, Cpne3, Cpsf4, Cptp, Cr1l, Cramp1, Crb3, Creb1, Creb3l2, Crebbp, Creld1,
Creld2, Crmp1, Crocc, Crtc1, Cry1, Cryba2, Cryba4, Cryzl1, Csf1, Csf2rb2, Csnk1g1, Cstad, Ctdnep1, Ctdp1, Ctf1, Ctnna1, Ctnnbip1, Ctns, Ctsc, Ctsl, Ctso, Cttnbp2, Ctu1, Ctu2, Ctxn1,
Cuedc1, Cuedc2, Cuta, Cwc15, Cwf19l2, Cxcl14, Cxcl2, Cxcl5, Cyb561d2, CYHR1, Cyp20a1, Cyp2u1, Cyp4f16, Cystm1, Cyth1, Czib, D130020L05Rik, D330050I16Rik, D3Ertd751e, D430020J02Rik, D630045J12Rik, Dach2, Dact1, Dad1, Dag1,
Dcaf1, Dcaf17, Dcaf4, Dclre1b, Dcun1d1, Dcun1d3, Dcun1d5, Ddb1, Ddb2, Ddhd2, Ddit3, Ddt, Ddx10, Ddx31, Ddx42, Ddx54, Ddx55, Dennd1c, Dennd6b, Depdc1b, Depdc5, Depdc7, Desi1, Dffb, Dgat1,
Dgat2, Dgka, Dhdds, Dhrs13, Dhx30, Dhx37, Dhx38, Diablo, Dipk1a, Dkkl1, Dleu2, Dlgap2, Dmac1, Dmtf1, Dmxl1, Dnaaf4, Dnaaf5, Dnaaf8, Dnai4, Dnaja3, Dnajc12, Dnajc14, Dnajc16, Dnajc17, Dnajc18,
Dnajc28, Dnal4, Dnase1l1, Dnlz, Dnmbp, Dnttip1, Dock4, Dock6, Dolk, Donson, Dop1b, Dpagt1, Dpcd, Dph1, Dph5, Dpy19l3, Dpy19l4, Dram2, Drap1, Draxin, Drc11, Drc2, Drc4, Drgx, Drosha,
Dstn, Dtl, Dtnbp1, Dtwd2, Dtx3l, Dubr, Dus4l, Dusp1, Dusp3, Dusp5, Dync1li1, Dync2i1, Dync2i2, Dynlt2b, Dyrk1a, Dzip3, E2f7, Eaf2, Ebag9, Ebpl, Echdc3, Echs1, Eci1, Eci2, Ecrg4,
Ecsit, Edem3, Edf1, Edn3, Eea1, Eefsec, Efcab7, Efhc1, Efhd1, Efl1, Efna2, Efna4, Ehd2, Ehd4, Eif1a, Eif1ad, Eif2ak3, Eif2b4, Eif2s1, Eif2s3x, Eif3k, Eif5a2, Elac1, Elac2, Elf1,
Ell3, Elmo3, Elmod2, Elmod3, Elp1, Elp2, Elp5, Emc3, Emc4, Eme2, Emilin2, Eml1, Eml6, Emsy, Enho, Eno2, Eno4, Ensa, Entpd4, Entrep3, Eogt, Eola1, Epb41l5, Epc1, Epha1,
Epha4, Ephb6, Erap1, Erc1, Ercc3, Ercc6l2, Ercc8, Erg28, Ergic2, Eri1, Eri2, Eri3, Erich1, Erlec1, Ermard, Erp44, Esf1, Espl1, Esr2, Etf1, Etfa, Etfb, Etfdh, Etnk2, Etv4,
Etv5, EU599041, Evl, Exo5, Exoc2, Exoc3, Exoc5, Exoc7, Exosc1, Exosc5, Exosc7, Exosc9, Extl2, F10, F11r, F3, Fa2h, Faap20, Fads6, Fah, Fahd1, Fam120b, Fam168a, Fam174c, Fam178b,
Fam187b, Fam193b, Fam199x, Fam20b, Fam222a, Fam241b, Fam3a, Fam53a, Fam76a, Fam89a, Fam98c, Fanca, Fancb, Fancd2, Fancm, Far1, Farp1, Farp2, Fars2, Fbxl12os, Fbxl18, Fbxl3, Fbxl6, Fbxl9, Fbxo11,
Fbxo25, Fbxo38, Fbxo4, Fbxo43, Fbxo44, Fbxo46, Fbxo48, Fcgr2b, Fchsd1, Fchsd2, Fdxacb1, Fgd6, Fgf4, Fgfr1op2, Fgfrl1, Fhip1b, Fhod1, Fig4, Fignl2, Firre, Flicr, Flot1, Flot2, Fn1, Fnbp1,
Fndc3a, Fnip2, Focad, Foxa1, Foxd2, Foxp2, Foxred1, Fpgt, Fra10ac1, Frmd3, Frmd8, Frmpd1, Fsaf1, Fstl1, Fto, Ftsj3, Fzd4, Fzr1, G630025P09Rik, Gab3, Gabarapl2, Gabpa, Gabra2, Gad2, Galc,
Galnt16, Galnt6, Galnt7, Gan, Ganc, Gart, Gata3, Gatd1, Gbf1, Gbp2, Gbp7, Gbx2, Gca, Gcat, Gcc2, Gchfr, Gdf9, Gdpgp1, Gemin6, Gfm2, Gfod1, Gfod2, Ghdc, Gid4, Gin1,
Ginm1, Gipc3, Gipr, Gjb4, Gkap1, Glis1, Glis2, Glmn, Gls2, Glt8d1, Glyr1, Cycs, Gm10406, Gm10549, Gm10638, Gm10785, Gm11696, Gm12359, Gm13238, Gm13272, Gm13287, Gm14204, Gm14379, Gm16023, Gm16062,
Gm16386, Gm16675, Gm16677, Gm16796, Gm16894, Gm1943, Gm19461, Gm2011, Gm21057, Gm2381, Gm266, Gm2721, Gm3336, Gm3604, Gm3696, Gm4598, Gm4890, Gm4925, Gm527, Gm5547, Gm5617, Gm6644, Gm9776, Gmcl1, Gmds,
Gna12, Gna15, Gnaz, Gnl1, Gnl3l, Gnpat, Golga1, Golga3, Golm2, Gopc, Gosr1, Gpalpp1, Gpatch11, Gpatch2, Gpatch3, Gphn, Gphr, Gpn3, Gpr160, Gpr19, Gpr20, Gpr68, Gprasp1, Gprasp3, Grap,
Grhl1, Grk5, Gsdmd, Gsta4, Gstcd, Gsto2, Gt(ROSA)26Sor, Gtf2e1, Gtf2h4, Gtf2h5, Gtf3c2, Gtf3c4, Gtf3c5, Gxylt1, Gzf1, H2-K2, H2-L, H2-T10, H2-T13, H2ac12, H2ac22, H2az2, H2bc15, H2bc23, H2bc24,
H2bc4, H2bc6, H3c11, H4c11, H4c16, H4c3, Haao, Hadhb, Hars1, Haus5, Haus8, Hba-a2, Hbegf, Hdac3, Hdac6, Hddc3, Hdhd5, Heatr5a, Heatr5b, Hectd1, Hectd2, Helq, Helz, Hemk2, Herc2,
Hes2, Hes5, Hes6, Hexd, Hey2, Hgsnat, Hic1, Higd2a, Hint2, Hint3, HIST1H2AP, Hk1os, Hltf, Hlx, Hmbox1, Hmcn1, Hmg20a, Hmgn2, Hmgxb3, Hmox1, Hnrnph2, Hnrnpk, Homer1, Homer3, Homez,
Hook1, Hook3, Hoxc12, Hoxd3, Hoxd3os1, Hs2st1, Hs3st2, Hs3st6, Hsd11b2, Hsd17b10, Hsd17b2, Hsd17b4, Hsd17b7, Hsdl2, Hsf1, Hspa12b, Hspa2, Hspa4l, Htatsf1, Htr7, Hyls1, Iba57, Ibtk, Ica1l, Icam1,
Icmt, Ifi27, Ifngr1, Ift20, Ift27, Ift38, Ift46, Ift52, Ift70b, Ift74, Ift81, Ift88, Igf2, Igfbp7, Igsf8, Igtp, Ik, Ikbkb, Ikbkg, Ikzf3, Ikzf4, Il11ra1, Il12rb2, Il18r1, Il1bos,
Il1rap, Il21r, Il6st, Ilf2, Ilk, Immp1l, Immt, Imp4, Inava, Ing2, Ing3, Ino80b, Inpp5k, Insig1, Ints11, Ints12, Ints13, Ints5, Ints6, Intu, Ip6k2, Ipo11, Ipo13, Ipo8, Ipo9,
Ipp, Iqcb1, Iqce, Irak1bp1, Irak4, Irf1, Irf2bp1, Irf5, Irf6, Irgm1, Irgq, Irs3, Irx2, Isl2, Islr2, Isoc2b, Isy1, Itga2b, Itga8, Itgb3bp, Itgb8, Itprip, Jak2, Jkamp, Jmjd1c,
Jmjd4, Jmjd7, Jun, Kank2, Kantr, Katnal2, Katnb1, Kbtbd4, Kbtbd8, Kcnab2, Kcnc3, Kcng3, Kcnh2, Kcnh4, Kcnh6, Elk1, Kcnmb4, Kcnn1, Kctd13, Kctd21, Kctd7, Kdm1b, Kdm2b, Kdm4b, Kdm4d,
Rbp2, Kdm6b, Kdm8, Khk, Khsrp, Kif13b, Kif18b, Kif1c, Kif20a, Kif2a, Kif3a, Kif4, Kif9, Kifap3, Sco1, Klf10, Klf11, Klhdc1, Klhdc9, Klhl18, Klhl2, Klhl26, Klhl36, Klhl6, Klhl8,
Kmt2a, Kmt2c, Kpna1, Kptn, Kremen1, Kremen2, Krit1, Krt17, Krtcap3, Lactb, Lancl1, Large2, Larp1b, Larp7, Lats1, Lats2, Lbx1, Ldlrad4, Leng1, Leng8, Leo1, Letm1, Letmd1, Lgmn, Lgr6,
LHFP, Lhfpl5, Lhpp, Lif, Lig3, Limk1, Lims1, Lin52, Lin7b, Lin9, Lix1l, Llgl1, Lman2l, Lmbr1l, Lmbrd1, Lmo2, Lmo7, Lnpep, LOC100861615, Lpar1, Lpar5, Lrba, Lrfn4, Lrguk, Lrig2,
Lrpprc, Lrr1, Lrrc27, Lrrc40, Lrrc42, Lrrc49, Lrrc75a, Lrrfip2, Lrriq3, Lsm1, Lsm12, Lsm3, Ltap1, Ltb4r1, Ltbp2, Ly75, Ly96, Lyrm4, Lysmd4, Lztfl1, Lzts3, Macf1, Mad1l1, Mad2l2, Madd,
Magi3, Magoh, Man1b1, Man2a1, Man2c1, Manba, Map1a, Map3k10, Map3k3, Map3k7, Map4k5, Map7d1, Mapk11, Mapk3, Mapk9, Mapkbp1, Mapt, Marchf7, Marchf8, Marcks, Mark4, Marveld2, Matcap2, Matn1, Mau2,
Mboat2, Lpcat4, Mboat7, Mcat, Mccc2, Mcidas, Mcm3ap, Mcm4, Mcrip1, Mcrs1, Mcts1, Mcur1, Mdh1, Meak7, Med16, Med17, Med26, Med29, Med6, Medag, Mef2a, Mei4, Meiob, Meis3, Metap1, Metap1d,
Metrnl, Mettl1, Mettl15, Mettl21a, Mettl26, Mettl8, Mfap3l, Mfsd1, Mfsd2a, Mfsd8, Mgarp, Mgll, Mgmt, Mgrn1, Mgst3, Mib2, Micu3, Midn, Mif4gd, Mims1, Mindy1, Mir106b, Mir1188, Mir1193, Mir134,
Mir1894, Mir1905, Mir212, Mir301b, Mir3100, Mir330, Mir34b, Mir381, Mir410, Mir423, Mir431, MIR5109, Mir5133, Mir673, Mir682, Mir760, Mir762, Mir770, Mir9-1, Mir93, Mir96, Mis12, Mis18a, Miso1, Mknk2,
Mks1, Mlh3, Mlkl, Mllt3, Mlph, Mmaa, Mmab, Mmachc, Mmgt1, Mmgt2, Mob3c, Mocos, Mocs2, Mocs3, Mok, Mon1a, Morf4l1-ps1, Mpg, Mphosph10, Mpi, Mplkip, Mpp4, Mpv17, Mpzl3, Mrgpre,
Mroh8, Mrpl1, Mrpl10, Mrpl14, Mrpl15, Mrpl30, Mrpl34, Mrpl37, Mrpl39, Mrpl4, Mrpl41, Mrpl46, Mrpl48, Mrpl53, Mrps11, Mrps23, Mrps27, Mrps34, Mrps6, Mrrf, Mrtfa, Msh4, Mst1, Msto1, Mterf3,
Mthfd2l, Mthfsl, Mtmr10, Mtmr12, Mtmr2, Mtnr1a, Mtor, Mtrr, Mtss2, Mturn, Mtus1, Mtx1, Mtx2, Mvb12a, Mxd3, Mxra8, Mycbp, Mycl, Myef2l, Myo19, Myo1b, Nmi, Myo6, Myo9b, Myrip,
Mzf1, N28178, Naa35, Naa50, Naaa, Nacc2, Nae1, Nagk, Naip2, Napepld, Nat10, Nat8f1, Natd1, Nbeal1, Ncapd2, Ncapg, Nckap1, Nckap5l, Ncoa7, Ncstn, Ndc80, Ndor1, Ndrg2, Ndufa13, Ndufa2,
Ndufaf1, Ndufb2, Ndufb3, Ndufb5, Ndufs2, Ndufs3, Ndufv1, Nedd8, Neil2, Nek3, Nek4, Nes, Neurl3, Neurl4, Nf1, Nf2, Nfat5, Nfatc2ip, Nfkbib, Nfs1, Nfya, Ngdn, Ngrn, Nhej1, Nicn1,
Nip7, Nipa1, Nipal1, Nipsnap1, Nkapl, Nkrf, Nln, Nlrp10, Nme2, Nme5, Nme6, Nmral1, Nmt1, Nmt2, Nnat, Nnt, Noa1, Noc3l, Nod1, Nol10, Nol3, Nol8, Nosip, Notch2, Npas2,
Npat, Npc1, Npc2, Nphp3, Npnt, Cnp, Npr2, Nqo1, Nrep, Nrg4, Nrip3, Nrxn2, Nsa2, Nt5c2, Nt5m, Ntan1, Nucb2, Nudt17, Nudt8, Nudt9, Nufip1, Numb, Numbl, Nup133, Nup188,
Nup37, Nup88, Nxph4, Oard1, Oas1b, Oas1c, Oaz2, Odad4, Ofd1, Ogdhl, Ogfod3, Opa3, Opn3, Or6d12, Or9s15, Orai2, Orc1, Orc3, Ormdl1, Ormdl2, Osbpl2, Oscp1, Oser1, Otud3, Otud7b,
Ovca2, Ovol1, Oxsr1, P3h1, P4hb, Pacsin2, Pafah2, Paics, Pak6, Palb2, Pals1, Paqr5, Pard3, Pard6b, Parp2, Parp4, Parpbp, Patl1, Pax6, Paxip1, Pbx3, Pbx4, Pcbd2, Pcbp4, Pcca,
Pcgf1, Pcnp, Pcnx2, Pcx, Pdcd10, Pdcd4, Pdcd5, Pde6a, Pde7a, Pdf, Pdhb, Pdhx, Pdia3, Pdk2, Pdp1, Pdpr, Pdss2, Pdxdc1, Pdxk-ps, Pdzd11, Pear1, Pecr, Peli3, Pelo, Per3,
Pex11a, Pex11g, Pex13, Pex3, Pfdn6, Pfkfb4, Pfkm, Pgap2, Pgap3, Pgbd5, Pgm2l1, Pgm3, Pgpep1, Pgrmc2, Phax, Phf2, Phf21a, Phka1, Phka2, Phospho2, Phtf1, Phtf1os, Phtf2, Phyhd1, Pi4k2a,
Pibf1, Pigb, Pigbos1, Pigg, Pign, Pigt, Pigu, Pigw, Pik3ap1, Pik3cb, Pikfyve, Pitx3, Pja2, Pkp2, Pla2g12a, Plaa, Plag1, Pld2, Plekhd1, Plekhd1os, Plekhh1, Plekhh3, Plekhj1, Plekhm2, Plekhm3,
Plekho2, Plk2, Plod1, Plppr5, Pmf1, Pnpla8, Pnpt1, Poc1a, Poglut2, Pold4, Poldip2, Pole4, Poli, Poll, Polq, Polr1a, Polr1d, Polr1h, Polr1has, Polr2i, Polr2j, Polr2k, Polr3f, Polr3g, Polr3gl,
Polr3k, Pop4, Pop7, Porcn, Pou2f2, Ppa1, Ppara, Ppcdc, Ppcs, Ppdpf, Ppfibp1, Ppil4, Ppm1k, Ppme1, Ppp1r14a, Ppp1r1b, Ppp1r21, Ppp2r2d, Ppp2r5c, Ppp3ca, Ppp4r1, Ppp4r3b, Ppp6r3, Ppt2, Pqbp1,
Prdm15, Prelid2, Prepl, Prex2, Prickle1, Prima1, Prkaca, Prkch, Prkci, Prkn, Prkra, Prkrip1, Prmt2, Prmt7, Procr, Prokr1, Prpf38a, Prr12, Prr14, Prr3, Prr5, Prrg4, Prxl2a, Psenen, Psmb3,
Psmc3ip, Psmd10, Psmd13, Psmd4, Psmg1, Ptcd1, Ptcd2, Tep1, Pter, Ptges2, Ptges3l, Pgf, Ptgir, Ptgr1, Ptgs2, Ptpn13, Ptpn18, Ptpn23, Pttg1, Pura, Pus3, Pxdc1, Pxk, Pxmp2, Pxmp4,
Pygo2, Pyroxd2, Qser1, Qsox1, Qtgal, Qtrt2, R3hdm1, Rab11fip5, Rab13, Rab22a, Rab27a, Rab2b, Rab30, Rab3b, Rab3d, Rab3ip, Rab40c, Rab5a, Rabgap1, Rabl3, Rad51ap1, Rad52, Rad9b, Rala, Ralgapa2,
Ralgps2, Ramp1, Ranbp6, Rap1gds1, Rap2a, Rapgef6, Raph1, Rars2, Rasgrp4, Rasl11b, Rassf2, Rassf3, Rassf6, Rb1, Rb1cc1, Rbak, Rbakdn, Rbm18, Rbm22, Rbm6, Rbm7, Rbm8a, Rbmxl1, Rbpms2, Rcan3,
Rcbtb1, Rce1, Pan2, Reck, Recql5, Rel, Reln, Reno1, Retreg3, Retsat, Rex2, Rexo5, Rflnb, Rfx3, Rgs12, Rgs14, Rhebl1, Rhoc, Rhod, Rhof, Rhoq, Rhpn2, Ric8b, Rilp, Rilpl1,
Rimklb, Ripk2, Ripk4, Rmi1, Rmi2, Rmnd5a, Rmnd5b, Rnaset2a, Rnf114, Rnf13, Rnf144b, Rnf152, Rnf166, Rnf185, Rnf20, Rnf214, Rnf224, Rnf24, Rnf31, Rnf34, Rnf40, Rnft1, Rnmt, Rnpc3, Romo1,
Rp2, Rp9, Rpa3, Rpain, Rpap2, Rpl35, Rprd2, Rps25, Rps4l, Rps6kb1, Rps6kb2, Rps6kc1, Rrad, Rragd, Rreb1, Rrm2b, Rrp9, Rsl1, Rsph3b, Rtf2, Rwdd1, Rwdd2a, Rwdd4a, Rybp, Ryr1,
Samm50, Sanbr, Sap30bp, Saraf, Sarnp, Sart3, Saxo6, Sbk1, Sc5d, Scaf8, Scand1, Scaper, Scarna2, Scd1, Scin, Sclt1, Scml2, Scrib, Scrn3, Scyl2, Sdf2, Sdhaf1, Sdhaf4, Sdk2, Sec14l2,
Sec22c, Sec23b, Sec61b, Selenof, Selenok, Selenoo, Sema4a, Sema4b, Sema4g, Sema5b, Septin1, Septin10, Septin11, Septin2, Serac1, Serf1, Serhl, Serinc5, Serpinb9, Serpine1, Sertad2, Sertad3, Sertad4b, Sesn3, Setd1a,
Setd4, Wbp4, Sfr1, Sfxn2, Sfxn3, Sfxn4, Sgcb, Sgk1, Sgms1, Sgo1, Sh2b1, Sh3bp4, Sh3bp5l, Sh3gl2, Sh3rf1, Sh3yl1, Sharpin, Shcbp1l, Shf, Shisa4, Shkbp1, Shoc2, Shroom1, Sik1, Sim2,
Siral2, Sirt3, Sirt4, Sirt7, Ska2, Skic3, Skor1, Slc10a7, Slc12a9, Slc16a9, Slc17a7, Slc17a9, Slc20a1, Slc22a21, Slc23a2, Slc24a4, Slc25a10, Slc25a12, Slc25a14, Slc25a15, Slc25a16, Slc25a17, Slc25a21, Slc25a28, Slc25a30,
Slc25a40, Slc26a6, Slc29a2, Slc29a3, Slc2a4, Slc2a8, Slc30a2, Slc30a7, Slc31a2, Slc32a1, Slc35d1, Slc35e1, Slc38a1, Sat2, Slc39a10, Slc39a13, Slc39a3, Slc40a1, Slc41a3, Slc44a1, Slc5a3, Slc60a2-ps2, Slc66a1, Slc67a1, Slc67a2,
Slc68a1, Slc6a20a, Slc7a6os, Slco4c1, Slf1, Slfn5, Slit2, Sltm, Slx9, Smarcb1, Smarcd1, Smg1, Smg5, Smg6, Smim14, Smim30, Smim7, Smkr1-ps, Smpd4, Snai3, Snap29, Snap47, Snapc2, Snora16a, Snora17,
Snora24, Snora52, Snora5c, Snord1b, Snord45b, Snrk, Snrnp25, Snrnp40, Snrpc, Snrpd2, Snta1, Sntb2, Snx11, Snx13, Snx24, Snx29, Snx4, Sort1, Sowahc, Sox8, Sp3os, Sp9, Spag1, Spag6, Spag9,
Spata6l, Spata7, Spats1, Spcs1, Spdl1, Spdya, Spef1, Sphkap, Spice1, Spin1, Spire2, Spmap2l, Spry4, Spryd3, Spryd7, Spta1, Sptan1, Spty2d1, Sqor, Srek1ip1, Srp19, Srpra, Srr, Srsf11, Ss18l1,
Ssbp2, Ssh2, Ssh3, Sspn, Ssr4, Ssrp1, St3gal4, Stag1, Stam, Stambp, Stard10, Stard3nl, Stard5, Stat2, Stau2, Stim1, Stk11ip, Stk35os1, Stox1, STRA13, Strip1, Strip2, Strn, Stt3a, Stx16,
Stx18, Stx1a, Stx4a, Stx8, Stxbp5, Stxbp5l, Suclg2, Suds3, Sugp1, Suox, Supt3, Supt4a, Supt5, Supt6, Surf6, Sv2a, Swi5, Syf2, Syp, Syt2, Szt2, Taf2, Taf3, Taf4b, Taf6,
Taf7l2, Tanc2, Taok3, Tap1, Tax1bp1, TAZ, Tbc1d1, Tbc1d19, Tbc1d32, Tbc1d8b, Tbcb, Tbce, Tbl2, Tc2n, Tcam1, Tcea2, Tceal8, Me1, Tcf19, Tcf25, Tcp11l1, Tcte2, Tent5a, Tent5b, Tepsin,
Tesk2, Tex2, Tfb2m, Tfcp2l1, Tfip11, Tfpt, Tgfbr1, Tgfbrap1, Tgtp2, Thap1, Thap12, Them4, Thnsl1, Thoc5, Thoc7, Thra, Thsd1, Thumpd1, Ticam1, Tigd3, Timcc, Timm10b, Timmdc1, Tirap, Tle2,
Tlk2, Tm9sf1, Tm9sf2, Tma7, Tmcc1, Tmed5, Tmem106a, Tmem106c, Tmem109, Tmem116, Tmem120b, Tmem121, Tmem126b, Tmem128, Tmem129, Tmem138, Tmem140, Tmem143, Tmem147, Tmem154, Tmem160, Tmem161b, Tmem167, Tmem170b, Tmem184b,
Tmem19, Tmem192, Tmem203, Tmem209, Tmem218, Tmem220, Tmem223, Tmem237, Tmem240, Tmem242, Tmem25, Tmem45a, Tmem53, Tmem63a, Tmem63b, Tmem71, Tmem86a, Tmem87a, Tmem87b, Tmem91, Tmem9b, Tmprss12, Tmprss9, Tmsb15b1, Tmsb15l,
Tmx1, Tmx2, Tmx3, Tnfaip1, Tnfaip3, Tnfaip8l1, Tnfrsf14, Tnfsf10, Tnfsf14, Tnip2, Tnpo2, Tnrc6b, Tns2, Tom1l2, Tomm40, Tomm6, Tonsl, Top1mt, Tor1aip1, Tpgs2, Tprkb, Tradd, Traf4, Trappc10, Trappc11,
Trappc2, Trappc9, Trhde, Trib1, Trim26, Trim3, Trim39, Trim47, Trim68, Trip12, Trip13, Triqk, Trir, Trmt10a, Trmt1l, Trmt2b, Troap, Trp53bp1, Trp53bp2, Trp53inp1, Trp53inp2, Tsc1, Tsen2, Tsen34, Tsn,
Tspan15, Tspyl2, Ttk, Ttc17, Ttc19, Ttc27, Ttc28, Ttc3, Ttc38, Ttc39b, Ttc8, Ttf2, Ttll1, Ttll13, Tubb6, Tuft1, Tug1, Tulp3, Tulp4, Tunar, Tusc1, Txndc15, Tyrobp, Tyw3, Uap1,
Uba5, Uba6, Ubap1, Ube2d-ps, Ube2f, Ube2n, Ube2q1, Ube2r2, Ube2t, Ube3d, Ubfd1, Uba52, Ubl4a, Ubl7, Ublcp1, Ubn1, Ubtd2, Ubxn8, Uchl3, Uckl1os, Ufm1, Ufsp2, Ugdh, Uggt2, Ugp2,
Ugt1a6a, Umad1, Unc13b, Upf2, Upf3a, Uqcr10, Uqcrh, Uqcrq, Urm1, Uros, Uso1, Usp18, Usp20, Usp27x, Usp32, Usp53, Utp15, Utp20, Utp6, Uvssa, Uxt, Vamp4, Vars1, Vav2, Vcf2,
Vcl, Vezt, Vill, Vim, Vipr2, Virma, Vkorc1l1, Vma12, Vma21, Vps16, Vps25, Vps26b, Vps26c, Vps29, Vps33a, Vps37c, Vps50, Vps51, Vps53, Vti1b, Vwa1, Wars1, Washc1, Washc2, Wbp1l,
Wdfy2, Wdr19, Wdr25, Wdr31, Wdr38, Wdr45, Wdr53, Wdr54, Wdr62, Wdr93, Wif1, Wipf2, Wipi1, Wnt10a, Wnt2, Wnt9a, Wrap73, Wsb2, Wwc2, Wwox, Xab2, Xaf1, Xkr4, Xpa, Xpo5,
Xpo7, Xrcc1, Xrcc4, Xrcc5, Xrcc6, Yaf2, Ybx2, Yes1, Yif1a, Yipf1, Yju2, Yod1, Ypel1, Ythdc2, Ywhaz, Zbed5-ps, Zbtb11os1, Zbtb2, Zbtb25, Zbtb40, Zbtb44, Zbtb46, Zbtb6, Zc2hc1a, Zc2hc1c,
Zc3h12a, Zc3h13, Zc3h3, Zc4h2, Zcchc9, Zcrb1, Zdhhc12, Zdhhc18, Zdhhc2, Zdhhc22, Zdhhc3, Zdhhc6, Zdhhc7, Zdhhc8, Zeb1os1, Zfand1, Zfand2b, Zfand3, Zfat, Zfp1005, Zfp1006, Zfp108, Zfp109, Zfp119a, Zfp119b,
Zfp128, Zfp14, Zfp143, Zfp146, Zfp174, Zfp182, Zfp184, Zfp213, Zfp229, Zfp235, Zfp239, Zfp28, Zfp316, Zfp319, Zfp369, Zfp382, Zfp383, Zfp384, Zfp389, Zfp395, Zfp408, Zfp41, Zfp428, Zfp429, Zfp433,
Zfp442, Zfp449, Zfp457, Zfp458, Zfp46, Zfp493, Zfp512b, Zfp518a, Zfp521, Zfp523, Zfp551, Zfp558, Zfp560, Zfp566, Zfp568, Zfp579, Zfp595, Zfp597, Zfp600, Zfp637, Zfp64, Zfp653, Zfp661, Zfp664, Zfp667,
Zfp687, Zfp69, Zfp696, Zfp709, Zfp729a, Zfp738, Zfp758, Zfp781a, Zfp781b, Zfp784, Zfp786, Zfp787, Zfp788, Zfp790, Zfp82, Zfp825, Zfp868, Zfp873, Zfp93, Zfp932, Zfp933, Zfp939, Zfp944, Zfp946, Zfp947,
Zfp951, Zfp959, Zfp960, Zfp961, Zfp975, Zfp976, Zfp994, Zfr, Zfr2, Zfyve1, Zfyve16, Zfyve19, Zfyve27, Zgrf1, Zhx2, Zhx3, Zic2, Zkscan5, Zkscan6, Zmym4, Zmym5, Zmym6, Sp2, Zswim3, Zswim4,
Zswim7, Zup1, Zw10, Zzef1
